Gene list: regulation of antimicrobial peptide production (GO:0002784)
Species: Drosophila melanogaster
Database: FlyEnrichr library GO Biological Process GeneRIF Predicted zscore
Set type: genes predicted for the term from their co-expression with genes already linked to it

Genes (72):
- Dys (Dystrophin)
- scb (scab)
- PGRP-SD (Peptidoglycan recognition protein SD)
- MTF-1 (Metal response element-binding Transcription Factor-1)
- Best1 (Bestrophin 1)
- kibra (kibra)
- PGRP-LB (Peptidoglycan recognition protein LB)
- CG42637 (uncharacterized protein)
- puc (puckered)
- mop (myopic)
- InR (Insulin-like receptor)
- upd3 (unpaired 3)
- mys (myospheroid)
- subdued (subdued)
- par-1 (par-1)
- mew (multiple edematous wings)
- CG3632 (uncharacterized protein)
- shn (schnurri)
- ALiX (ALG-2 interacting protein X)
- Ets21C (Ets at 21C)
- Atg2 (Autophagy-related 2)
- esg (escargot)
- PGRP-LA (Peptidoglycan recognition protein LA)
- Sox21a (Sox21a)
- GlcT (Glucosylceramide synthase)
- Mctp (Multiple C2 domain and transmembrane region protein)
- mbc (myoblast city)
- PGRP-LC (Peptidoglycan recognition protein LC)
- cher (cheerio)
- rhea (rhea)
- hry (hairy)
- wnd (wallenda)
- Hnf4 (Hepatocyte nuclear factor 4)
- Mmp1 (Matrix metalloproteinase 1)
- Lip4 (Lipase 4)
- Slik (Sterile20-like kinase)
- dl (dorsal)
- Myd88 (Myd88)
- Dredd (Death related ced-3/Nedd2-like caspase)
- Stat92E (Signal-transducer and activator of transcription protein at 92E)
- Tep4 (Thioester-containing protein 4)
- loco (locomotion defects)
- cbt (cabut)
- insc (inscuteable)
- Gadd45 (Growth arrest and DNA damage-inducible 45)
- CrebB (Cyclic-AMP response element binding protein B)
- dia (diaphanous)
- Itgbn (Integrin betanu subunit)
- pigs (pickled eggs)
- CHMP2B (Charged multivesicular body protein 2b)
- kst (karst)
- peb (pebbled)
- Spn42Da (Serpin 42Da)
- Xbp1 (X box binding protein-1)
- stac (staccato)
- Itpr (Inositol 1,4,5,-trisphosphate receptor)
- l(2)gd1 (lethal (2) giant discs 1)
- Rac2 (Rac2)
- PGRP-LF (Peptidoglycan recognition protein LF)
- IP3K2 (Inositol 1,4,5-triphosphate kinase 2)
- mib1 (mind bomb 1)
- chico (chico)
- Pak (p21-activated kinase)
- cv-2 (crossveinless 2)
- Ire1 (Inositol-requiring enzyme-1)
- mthl10 (methuselah-like 10)
- Rel (Relish)
- RtGEF (Rho-type guanine nucleotide exchange factor)
- Vps2 (Vacuolar protein sorting 2)
- Myo31DF (Myosin 31DF)
- Socs36E (Suppressor of cytokine signaling at 36E)
- EndoGI (Endonuclease G inhibitor)
